hypothalamus (part 2 of 2)
Danio rerio, Alliance of Genome Resources curated wild-type expression

Multi-tissue structure which is the largest portion of diencephalon and is ventrally located. The hypothalamus arises near the end of the segmentation period and the embryonic hypothalamic region gives rise to the neurohypophysis and other diencephalic nuclei.

Identifier: ZFA:0000032
Parent terms: is a anatomical entity; is a multi-tissue structure; part of diencephalon
Child terms with annotated genes: ventral sulcus (1); dorsal hypothalamic zone (122); median tuberal portion (166); intermediate hypothalamus (19)
Aspect: zebrafish anatomy

Genes expressed here, continued:
- npvf: (Larval:Protruding-mouth, RNA in situ) PMID:41681425; (Larval:Day 5, RNA in situ) PMID:29106375; 6 more
- npy: (Adult, RT-PCR) PMID:35293264; (Adult, RT-PCR) PMID:29116147; 2 more
- npy4r: (Pharyngula:High-pec, RNA in situ); (Hatching:Long-pec, RNA in situ)
- npy8br: (Larval:Day 4, RNA in situ) PMID:15891072; (Larval:Protruding-mouth, RNA in situ) PMID:15891072; 6 more
- nr2e1 (nuclear receptor subfamily 2, group E, member 1): (Hatching:Long-pec, RNA in situ) PMID:17127102; (Hatching:Long-pec, RNA in situ); 4 more
- nr4a2a: (Pharyngula:Prim-5, RNA in situ) PMID:18822380; (Larval:Protruding-mouth, RNA in situ) PMID:18822380; 1 more
- nr4a2b: (Larval:Protruding-mouth, RNA in situ) PMID:18822380; (Hatching:Long-pec, RNA in situ) PMID:18053265
- nr5a1a: (Larval:Day 5, RNA in situ) PMID:25974401; (Larval:Day 5, RNA in situ) PMID:28334933; 8 more
- nr5a1b: (Hatching:Long-pec, RNA in situ) PMID:33724412; (Hatching:Long-pec, RNA in situ) PMID:19549326; 1 more
- nr5a2: (Pharyngula:Prim-5, RNA in situ) PMID:15725073; (Hatching:Long-pec, RNA in situ) PMID:32581684; 1 more
- nr6a1b: (Pharyngula:Prim-25, RNA in situ); (Pharyngula:Prim-15, RNA in situ)
- nsmfb (NMDA receptor synaptonuclear signaling and neuronal migration factor b): (Pharyngula:Prim-5, RNA in situ) PMID:19097186; (Hatching:Long-pec, RNA in situ) PMID:19097186; 2 more
- ntrk2a: (Hatching:Long-pec, RNA in situ) PMID:29322524; (Pharyngula:Prim-5, RNA in situ) PMID:29322524
- ntrk2b: (Adult, RNA in situ) PMID:30765816; (Adult, immunohistochemistry) PMID:26617157
- ntrk3a: (Pharyngula:Prim-5, RNA in situ) PMID:29322524
- nts: (Hatching:Long-pec, RNA in situ) PMID:25421126; (Adult, RNA in situ) PMID:25421126; 1 more
- ntsr1: (Adult, RNA in situ) PMID:25421126; (Pharyngula:Prim-5, RNA in situ) PMID:25421126; 1 more
- nxn: (Pharyngula:Prim-15, RNA in situ); (Pharyngula:Prim-25, RNA in situ); 2 more
- nxph1: (Larval:Protruding-mouth, RNA in situ) PMID:21688347
- ogg1: (Hatching:Long-pec, RNA in situ) PMID:24075420
- opn6a: (Adult, RNA in situ) PMID:26450929
- opn7b: (Adult, RNA in situ) PMID:26450929
- opn7c: (Adult, RNA in situ) PMID:26450929
- opn7d: (Adult, RNA in situ) PMID:26450929
- opn8b: (Adult, RNA in situ) PMID:26450929
- opn8c: (Adult, RNA in situ) PMID:26450929
- opn9: (Adult, RNA in situ) PMID:26450929
- oprd1a: (Larval:Day 5, immunohistochemistry) PMID:29301275
- oprd1b: (Adult, RNA in situ) PMID:17170080; (Larval:Day 5, immunohistochemistry) PMID:29301275
- oprk1: (Adult, RNA in situ) PMID:16842913
- oprm1: (Larval:Day 5, immunohistochemistry) PMID:29301275
- or109-6: (Adult, RNA in situ) PMID:36944644
- or30bt1: (Larval:Days 7-13, RNA in situ) PMID:36944644; (Adult, RNA in situ) PMID:36944644
- or30bt3: (Adult, RNA in situ) PMID:36944644
- or30bu1 (odorant receptor, family 30, subfamily BU, member 1): (Adult, RNA in situ) PMID:36944644; (Larval:Days 7-13, RNA in situ) PMID:36944644
- or30bv1: (Larval:Days 7-13, RNA in situ) PMID:36944644; (Adult, RNA in situ) PMID:36944644
- or30by3 (odorant receptor, family 30, subfamily BY, member 3): (Adult, RNA in situ) PMID:36944644
- or55e1 (odorant receptor, family 55, subfamily E, member 1): (Adult, RNA in situ) PMID:36944644
- or90b2: (Larval:Days 7-13, RNA in situ) PMID:36944644
- or93a2: (Larval:Days 7-13, RNA in situ) PMID:36944644
- otpa: (Hatching:Long-pec, RNA in situ) PMID:19234064; (Hatching:Long-pec, RNA in situ) PMID:25520628; 5 more
- otpb: (Larval:Protruding-mouth, RNA in situ) PMID:17074092; (Pharyngula:Prim-15, RNA in situ) PMID:27317806; 13 more
- otx1: (Pharyngula:Prim-5, RNA in situ) PMID:8619954
- otx2a (orthodenticle homeobox 2a): (Pharyngula:Prim-5, RNA in situ) PMID:8619954
- oxt: (Larval:Day 5, RNA in situ) PMID:12609611; (Larval:Protruding-mouth, RNA in situ) PMID:31036752; 10 more
- p2rx1: (Pharyngula:Prim-15, RNA in situ) PMID:17868657
- p2rx8: (Pharyngula:Prim-15, RNA in situ) PMID:17868657
- pafah1b1a: (Larval:Day 5, RNA in situ) PMID:19822223; (Larval:Protruding-mouth, RNA in situ) PMID:19822223
- pafah1b1b: (Larval:Day 5, RNA in situ) PMID:19822223; (Larval:Protruding-mouth, RNA in situ) PMID:19822223
- palmdb: (Adult, RNA in situ) PMID:19166982
- park7: (Adult, RNA in situ) PMID:16942755
- pax6a: (Hatching:Long-pec, RNA in situ) PMID:27317806
- pcdh17 (protocadherin 17): (Pharyngula:Prim-15, RNA in situ) PMID:19616130; (Hatching:Long-pec, RNA in situ) PMID:19449025; 2 more
- pcdh1a: (Larval:Day 4, RNA in situ) PMID:22001682; (Larval:Protruding-mouth, RNA in situ) PMID:22001682
- pcdh1b: (Larval:Protruding-mouth, RNA in situ) PMID:22001682; (Larval:Day 4, RNA in situ) PMID:22001682
- pcdh7b: (Larval:Protruding-mouth, RNA in situ) PMID:22001682; (Larval:Day 4, RNA in situ) PMID:22001682
- pcdh9: (Pharyngula:Prim-15, RNA in situ) PMID:19616130; (Hatching:Long-pec, RNA in situ) PMID:19616130; 3 more
- pcna: (Adult, immunohistochemistry) PMID:17206614; (Juvenile:Days 45-89, RNA in situ) PMID:19723591
- pcsk1nl (proprotein convertase subtilisin/kexin type 1 inhibitor, like): (Pharyngula:Prim-5, RNA in situ) PMID:19166982; (Larval:Day 5, RNA in situ) PMID:18948394; 3 more
- pcsk9: (Adult, RNA in situ) PMID:39551948
- pdgfba: (Pharyngula:Prim-25, RNA in situ); (Pharyngula:Prim-15, RNA in situ)
- pdyn: (Hatching:Long-pec, RNA in situ) PMID:20920793; (Hatching:Long-pec, RNA in situ) PMID:33068532
- penka (proenkephalin a): (Larval:Protruding-mouth, RNA in situ) PMID:32581684
- pgr: (Adult, RNA in situ) PMID:22140581
- pink1: (Adult, immunohistochemistry) PMID:18701682; (Adult, immunohistochemistry) PMID:20600915
- pitpnc1a: (Hatching:Long-pec, RNA in situ) PMID:30089250; (Adult, RNA in situ) PMID:30089250
- pitx3: (Pharyngula:Prim-25, RNA in situ) PMID:16818451
- plekhg4 (pleckstrin homology and RhoGEF domain containing G4): (Pharyngula:Prim-25, RNA in situ); (Pharyngula:Prim-15, RNA in situ)
- plxna1b: (Pharyngula:Prim-25, RNA in situ) PMID:29107805
- plxna2: (Pharyngula:Prim-25, RNA in situ) PMID:29107805
- pmch: (Adult, immunohistochemistry) PMID:19827161; (Larval:Day 4, RNA in situ) PMID:20980662
- pmchl: (Larval:Day 4, RNA in situ) PMID:20980662
- pnrc2: (Adult, RNA in situ) PMID:19166982
- pomca: (Pharyngula:High-pec, RNA in situ) PMID:12606280; (Pharyngula:Prim-5, RNA in situ) PMID:16458879; 21 more
- pomcb: (Adult, RNA in situ) PMID:31471710
- pou3f1: (Pharyngula:Prim-15, RNA in situ) PMID:8674416; (Pharyngula:Prim-5, RNA in situ) PMID:8674416; 2 more
- pou3f2a: (Pharyngula:Prim-15, RNA in situ) PMID:26833329
- pou3f3a: (Pharyngula:High-pec, RNA in situ); (Pharyngula:Prim-15, RNA in situ); 5 more
- ppp3r1b: (Larval:Protruding-mouth, RNA in situ) PMID:20652955
- prdm13: (Larval:Day 5, RNA-seq) PMID:35390279
- prdx1: (Segmentation:26+ somites, RNA in situ); (Pharyngula:Prim-5, RNA in situ); 6 more
- prkacba: (Hatching:Long-pec, RNA in situ) PMID:30468770
- prkacbb: (Hatching:Long-pec, RNA in situ) PMID:30468770
- prok2: (Larval:Day 5, RNA in situ) PMID:28648499
- prokr1a: (Larval:Day 5, RNA in situ) PMID:28648499
- prokr1b: (Larval:Day 5, RNA in situ) PMID:28648499
- prom1a: (Adult, RNA in situ) PMID:23723983
- prom1b: (Adult, RNA in situ) PMID:23723983
- prox1a: (Pharyngula:Prim-25, RNA in situ) PMID:18331627; (Hatching:Long-pec, RNA in situ) PMID:22728160; 1 more
- prr12b: (Hatching:Long-pec, RNA in situ) PMID:38674426
- psd3l: (Pharyngula:Prim-5, RNA in situ) PMID:19166982; (Adult, RNA in situ) PMID:19166982; 2 more
- psen1: (Adult, RNA in situ) PMID:27234028
- ptch1: (Hatching:Long-pec, RNA in situ) PMID:19540935
- ptch2: (Pharyngula:Prim-5, RNA in situ) PMID:16452095; (Pharyngula:Prim-5, RNA in situ) PMID:16980626; 4 more
- ptf1a: (Larval:Day 5, RNA-seq) PMID:35390279
- pth1r: (Larval:Day 6, RNA in situ) PMID:41406966
- pth2ra: (Larval:Day 6, RNA in situ) PMID:41406966
- pth2rb (parathyroid hormone 2 receptor b): (Larval:Day 6, RNA in situ) PMID:41406966
- pth4: (Larval:Protruding-mouth, RNA in situ) PMID:28148780; (Hatching:Long-pec, RNA in situ) PMID:28148780; 2 more
- pvalb5 (parvalbumin 5): (Larval:Protruding-mouth, RNA in situ) PMID:20943912
- qrfp: (Larval:Day 5, RNA in situ) PMID:41406966; (Pharyngula:Prim-5, RNA in situ) PMID:26865608; 1 more
- qrfprb: (Larval:Day 5, RNA in situ) PMID:26865608
- rab11fip4a: (Segmentation:26+ somites, RNA in situ) PMID:16457799
- rad21a: (Juvenile:Days 45-89, RNA in situ) PMID:19723591
- rasl11b: (Pharyngula:Prim-15, RNA in situ); (Pharyngula:Prim-5, RNA in situ) PMID:18197245; 4 more
- rassf2a: (Pharyngula:High-pec, RNA in situ); (Hatching:Long-pec, RNA in situ)
- rassf7b: (Pharyngula:Prim-25, RNA in situ); (Hatching:Long-pec, RNA in situ); 2 more
- rax: (Hatching:Long-pec, RNA in situ) PMID:27317806; (Hatching:Long-pec, RNA in situ) PMID:28334933; 11 more
- reln: (Hatching:Long-pec, RNA in situ) PMID:22364494; (Larval:Protruding-mouth, RNA in situ) PMID:22364494; 1 more
- rfx2: (Pharyngula:High-pec, RNA in situ); (Hatching:Long-pec, RNA in situ)
- rfx4: (Pharyngula:Prim-5, RNA in situ)
- rgs8: (Hatching:Long-pec, RNA in situ); (Pharyngula:High-pec, RNA in situ); 2 more
- rhoua: (Pharyngula:Prim-15, RNA in situ); (Pharyngula:Prim-25, RNA in situ)
- rhpn2: (Pharyngula:High-pec, RNA in situ); (Hatching:Long-pec, RNA in situ); 2 more
- robo1 (roundabout, axon guidance receptor, homolog 1 (Drosophila)): (Pharyngula:Prim-15, immunohistochemistry) PMID:25490391
- robo3: (Hatching:Long-pec, RNA in situ) PMID:23222439
- rxfp1: (Larval:Protruding-mouth, RNA in situ) PMID:21158758; (Hatching:Long-pec, RNA in situ) PMID:21158758
- rxfp2l: (Larval:Protruding-mouth, RNA in situ) PMID:26173401
- sall1a: (Pharyngula:High-pec, RNA in situ); (Hatching:Long-pec, RNA in situ)
- sb:cb1050: (Segmentation:20-25 somites, RNA in situ); (Segmentation:26+ somites, RNA in situ); 1 more
- sb:cb306: (Pharyngula:Prim-25, RNA in situ); (Pharyngula:Prim-15, RNA in situ)
- sb:cb429: (Pharyngula:High-pec, RNA in situ); (Hatching:Long-pec, RNA in situ)
- sb:cb951: (Hatching:Long-pec, RNA in situ); (Pharyngula:High-pec, RNA in situ)
- sbf1: (Pharyngula:Prim-5, RNA in situ) PMID:40066109
- sdc4: (Pharyngula:Prim-5, RNA in situ) PMID:23434743
- selenbp1: (Larval:Protruding-mouth, RNA in situ) PMID:29738878
- selenoh: (Pharyngula:Prim-25, RNA in situ); (Pharyngula:High-pec, RNA in situ); 2 more
- septin10: (Hatching:Long-pec, RNA in situ) PMID:39672481; (Larval:Day 4, RNA in situ) PMID:39672481
- septin12: (Hatching:Long-pec, RNA in situ) PMID:39672481
- septin3: (Hatching:Long-pec, RNA in situ) PMID:28261064; (Larval:Day 4, RNA in situ) PMID:28261064
- septin5a: (Larval:Day 4, RNA in situ) PMID:28261064; (Hatching:Long-pec, RNA in situ) PMID:28261064
- septin5b: (Hatching:Long-pec, RNA in situ) PMID:28261064; (Larval:Day 4, RNA in situ) PMID:28261064
- serpini1: (Larval:Protruding-mouth, RNA in situ) PMID:19166982; (Pharyngula:Prim-5, RNA in situ) PMID:19166982; 1 more
- sfrp1a: (Pharyngula:Prim-5, RNA in situ) PMID:16504595; (Hatching:Long-pec, RNA in situ) PMID:16504595
- sfrp5: (Hatching:Long-pec, RNA in situ) PMID:16504595; (Pharyngula:Prim-15, RNA in situ) PMID:16504595
- shha: (Pharyngula:Prim-5, RNA in situ) PMID:12606280; (Hatching:Long-pec, RNA in situ) PMID:27317806; 29 more
- shhb (sonic hedgehog signaling molecule b): (Larval:Day 4, RNA in situ) PMID:26030420; (Hatching:Long-pec, RNA in situ) PMID:26030420
- shroom2a: (Pharyngula:High-pec, RNA in situ); (Hatching:Long-pec, RNA in situ)
- si:ch211-204c21.1: (Pharyngula:Prim-5, RNA in situ); (Segmentation:20-25 somites, RNA in situ); 1 more
- si:ch73-364h19.1: (Pharyngula:High-pec, RNA in situ); (Hatching:Long-pec, RNA in situ)
- si:dkey-58b18.8: (Hatching:Long-pec, RNA in situ) PMID:26426478
- sim1a: (Pharyngula:Prim-25, RNA in situ) PMID:16691572; (Pharyngula:Prim-15, RNA in situ) PMID:16691572; 7 more
- sim1b: (Larval:Protruding-mouth, RNA in situ) PMID:19234064; (Hatching:Long-pec, RNA in situ) PMID:19234064
- sinhcaf: (Adult, RT-PCR) PMID:35532311
- sipa1l2a: (Pharyngula:Prim-25, RNA in situ); (Segmentation:26+ somites, RNA in situ); 3 more
- sipa1l2b: (Pharyngula:Prim-15, RNA in situ); (Pharyngula:High-pec, RNA in situ); 2 more
- six3b (SIX homeobox 3b): (Pharyngula:Prim-25, RNA in situ) PMID:9655819; (Hatching:Long-pec, RNA in situ) PMID:9655819; 2 more
- six6b: (Pharyngula:Prim-5, RNA in situ) PMID:23684812
- slc17a6a: (Adult, RNA in situ) PMID:26426478; (Adult, RNA in situ) PMID:20920793
- slc17a6b: (Larval:Day 5, RNA in situ) PMID:29106375
- slc17a7a: (Larval:Day 5, RNA in situ) PMID:28648499
- slc18a2: (Larval:Day 4, RNA in situ) PMID:18164283; (Adult, RNA in situ) PMID:20123022
- slc1a2b: (Larval:Day 5, RNA in situ) PMID:34716961
- slc2a3a: (Larval:Day 5, RNA in situ) PMID:31507372
- slc6a3: (Adult, RNA in situ) PMID:20123022; (Larval:Protruding-mouth, RNA in situ) PMID:17481897
- slc6a4b: (Adult, RNA in situ) PMID:21957242
- slitrk1: (Larval:Protruding-mouth, RNA in situ) PMID:24123428
- slitrk2: (Larval:Protruding-mouth, RNA in situ) PMID:24123428
- slitrk3b: (Larval:Days 7-13, RNA in situ) PMID:24123428; (Larval:Protruding-mouth, RNA in situ) PMID:24123428
- slitrk4: (Larval:Protruding-mouth, RNA in situ) PMID:24123428; (Larval:Days 7-13, RNA in situ) PMID:24123428
- slitrk6: (Larval:Days 7-13, RNA in situ) PMID:24123428; (Larval:Protruding-mouth, RNA in situ) PMID:24123428
- smim20: (Adult, RT-PCR) PMID:32208925; (Adult, RT-PCR) PMID:33385537
- smtnl2: (Hatching:Long-pec, RNA in situ); (Pharyngula:High-pec, RNA in situ); 5 more
- sntb1: (Segmentation:20-25 somites, RNA in situ); (Hatching:Long-pec, RNA in situ); 5 more
- sox11a: (Segmentation:26+ somites, RNA in situ); (Pharyngula:Prim-5, RNA in situ); 3 more
- sox11b: (Pharyngula:Prim-5, RNA in situ) PMID:25010521; (Pharyngula:Prim-5, RNA in situ) PMID:10741422
- sox13: (Pharyngula:Prim-25, RNA in situ); (Pharyngula:Prim-15, RNA in situ)
- sox1a (SRY-box transcription factor 1a): (Hatching:Long-pec, RNA in situ) PMID:33068532
- sox2 (SRY-box transcription factor 2): (Larval:Day 5, RNA-seq) PMID:35390279; (Hatching:Long-pec, RNA in situ) PMID:22728160
- sox21a: (Pharyngula:Prim-5, RNA in situ) PMID:21492149
- sox21b: (Pharyngula:Prim-5, RNA in situ) PMID:21492149
- sox3: (Juvenile:Days 30-44, immunohistochemistry) PMID:22975330; (Hatching:Long-pec, RNA in situ); 3 more
- sp8a: (Pharyngula:Prim-15, RNA in situ); (Pharyngula:High-pec, RNA in situ); 2 more
- spega: (Pharyngula:High-pec, RNA in situ); (Pharyngula:Prim-15, RNA in situ); 2 more
- spon1b: (Adult, RNA in situ) PMID:22768035
- spry1: (Adult, RNA in situ) PMID:18666124
- spry2: (Adult, RNA in situ) PMID:18666124
- spry4: (Adult, RNA in situ) PMID:18666124
- sst1.1: (Larval:Protruding-mouth, RNA in situ) PMID:24073233; (Larval:Day 5, RNA in situ) PMID:26865608
- sst1.2: (Adult, RT-PCR) PMID:20472043
- sst5: (Adult, RT-PCR) PMID:20472043
- sst6.1: (Larval:Protruding-mouth, RNA in situ) PMID:31036752; (Adult, RT-PCR) PMID:20472043; 1 more
- sst6.2: (Adult, RT-PCR) PMID:20472043
- st3gal8: (Pharyngula:Prim-5, RNA in situ) PMID:25534026
- st8sia2: (Pharyngula:High-pec, RNA in situ); (Hatching:Long-pec, RNA in situ); 1 more
- st8sia3: (Pharyngula:Prim-25, RNA in situ) PMID:18642128
- st8sia4: (Adult, RNA in situ) PMID:18095350
- st8sia6: (Pharyngula:Prim-25, RNA in situ) PMID:30709055
- star: (Hatching:Long-pec, RNA in situ) PMID:26426478
- stmn1b: (Larval:Protruding-mouth, RNA in situ) PMID:19166982; (Hatching:Long-pec, RNA in situ) PMID:19166982; 1 more
- stub1: (Adult, RNA in situ) PMID:34630034
- syn2a: (Larval:Protruding-mouth, RNA in situ) PMID:25239370
- syn2b: (Pharyngula:Prim-15, RNA in situ) PMID:25239370
- syn3: (Pharyngula:Prim-15, RNA in situ) PMID:25239370; (Larval:Protruding-mouth, RNA in situ) PMID:25239370
- tac1: (Pharyngula:Prim-5, RNA in situ) PMID:23528978; (Pharyngula:Prim-15, RNA in situ) PMID:23528978
- tac3a: (Adult, RT-PCR) PMID:22580006
- tac3b: (Adult, RT-PCR) PMID:22580006
- tacr3a: (Adult, RT-PCR) PMID:22580006
- tacr3l (tachykinin receptor 3-like): (Adult, RT-PCR) PMID:22580006
- tafa2: (Adult, RNA in situ) PMID:29339520
- tbx2a: (Hatching:Long-pec, RNA in situ) PMID:24130849; (Pharyngula:Prim-5, RNA in situ) PMID:24130849
- tcf7l1a: (Pharyngula:High-pec, RNA in situ); (Hatching:Long-pec, RNA in situ); 2 more
- tekt1 (tektin 1): (Pharyngula:High-pec, RNA in situ); (Hatching:Long-pec, RNA in situ)
- tenm3: (Hatching:Long-pec, RNA in situ); (Pharyngula:High-pec, RNA in situ)
- tent5aa: (Hatching:Long-pec, RNA in situ) PMID:26426478
- tesmin: (Adult, RT-PCR) PMID:35293264
- th: (Larval:Day 5, RNA in situ) PMID:24291744; (Larval:Day 5, RNA in situ) PMID:26865608; 40 more
- th2: (Larval:Day 4, RNA in situ) PMID:19603179; (Hatching:Long-pec, RNA in situ) PMID:20017209; 7 more
- tle3a: (Pharyngula:High-pec, RNA in situ); (Hatching:Long-pec, RNA in situ)
- tmem184a: (Hatching:Long-pec, RNA in situ); (Pharyngula:High-pec, RNA in situ)
- tmtc2a: (Pharyngula:High-pec, RNA in situ); (Hatching:Long-pec, RNA in situ)
- tmtopsa: (Larval:Protruding-mouth, RNA in situ) PMID:17604726; (Hatching:Long-pec, RNA in situ) PMID:17604726
- tnksa: (Larval:Day 5, RNA in situ) PMID:26169937
- tnksb: (Larval:Day 5, RNA in situ) PMID:26169937
- tnrc18: (Pharyngula:Prim-5, RNA in situ) PMID:23684812
- tp73: (Adult, RNA in situ) PMID:12859970
- tph1a: (Hatching:Long-pec, RNA in situ) PMID:17941721; (Adult, RNA in situ) PMID:17304529; 2 more
- trh: (Larval:Protruding-mouth, RNA in situ) PMID:31797746; (Larval:Day 6, RNA in situ) PMID:31797746
- trim46a: (Pharyngula:Prim-5, RNA in situ) PMID:33717417
- ucn1: (Adult, RNA in situ) PMID:17436299; (Larval:Protruding-mouth, RNA in situ) PMID:23533176; 2 more
- ucn3l: (Larval:Protruding-mouth, RNA in situ) PMID:20533356
- uncx: (Pharyngula:Prim-5, RNA in situ) PMID:31193955; (Segmentation:26+ somites, RNA in situ) PMID:31193955
- uncx4.1: (Pharyngula:Prim-5, RNA in situ) PMID:31193955
- vasna: (Hatching:Long-pec, RNA in situ) PMID:16125671
- vax2: (Pharyngula:Prim-5, RNA in situ) PMID:38378191
- vip: (Larval:Day 5, RNA in situ) PMID:28648499; (Hatching:Long-pec, RNA in situ) PMID:23533176
- vldlr: (Larval:Protruding-mouth, RNA in situ) PMID:22364494; (Hatching:Long-pec, RNA in situ) PMID:22364494; 1 more
- vtnb: (Pharyngula:Prim-5, RNA in situ) PMID:17604726; (Hatching:Long-pec, RNA in situ) PMID:17604726; 2 more
- vwc2: (Pharyngula:Prim-25, RNA in situ) PMID:28448525; (Pharyngula:Prim-5, RNA in situ) PMID:28448525; 1 more
- wdhd1: (Pharyngula:Prim-25, RNA in situ) PMID:38850245
- wif1: (Pharyngula:Prim-25, RNA in situ); (Pharyngula:Prim-15, RNA in situ); 3 more
- wnt11 (wingless-type MMTV integration site family, member 11): (Pharyngula:Prim-5, RNA in situ) PMID:26713625
- wnt16: (Hatching:Long-pec, RNA in situ); (Segmentation:20-25 somites, RNA in situ); 6 more
- wnt8b: (Pharyngula:Prim-5, RNA in situ) PMID:23533176; (Pharyngula:Prim-15, RNA in situ) PMID:17050627; 3 more
- yap1: (Pharyngula:High-pec, RNA in situ); (Pharyngula:Prim-15, RNA in situ) PMID:24598795; 4 more
- ywhag1: (Hatching:Long-pec, RNA in situ) PMID:17127101
- ywhah: (Hatching:Long-pec, RNA in situ) PMID:17127101
- zfhx3b: (Hatching:Long-pec, RNA in situ) PMID:29718741
- zfhx4: (Pharyngula:Prim-5, RNA in situ) PMID:23684812
- zgc:171844: (Hatching:Long-pec, RNA in situ) PMID:26426478
- zgc:92242: (Pharyngula:Prim-25, RNA in situ); (Pharyngula:Prim-15, RNA in situ); 3 more
- znf536: (Pharyngula:High-pec, RNA in situ); (Pharyngula:Prim-25, RNA in situ); 3 more

Further genes annotated to more specific terms (80):
- adcyap1a (adenylate cyclase activating polypeptide 1a)
- adgrl3.1 (adhesion G protein-coupled receptor L3.1)
- adipor1a (adiponectin receptor 1a)
- adipor1b (adiponectin receptor 1b)
- adipor2 (adiponectin receptor 2)
- angpt1 (angiopoietin 1)
- anos1b (anosmin 1b)
- auts2b (activator of transcription and developmental regulator AUTS2 b)
- bpifcl (BPI fold containing family C, like)
- ccl25a (C-C motif chemokine ligand 25a)
- crha (corticotropin releasing hormone a)
- dlx6a (distal-less homeobox 6a)
- dre-mir-107 (microRNA 107)
- dre-mir-139 (microRNA 139)
- dre-mir-153a (microRNA 153a)
- dre-mir-221 (microRNA 221)
- dre-mir-222 (microRNA 222)
- ednraa (endothelin receptor type Aa)
- esr1 (estrogen receptor 1)
- esr2a (estrogen receptor 2a)
- fbrs (fibrosin)
- foxd7 (forkhead box D7)
- gfra1a (gdnf family receptor alpha 1a)
- gfra1b (gdnf family receptor alpha 1b)
- grid2 (glutamate ionotropic receptor delta type subunit 2)
- grin1a (glutamate ionotropic receptor NMDA type subunit 1a)
- grin2aa (glutamate ionotropic receptor NMDA type subunit 2A a)
- grin2ab (glutamate ionotropic receptor NMDA type subunit 2A b)
- grin2ba (glutamate ionotropic receptor NMDA type subunit 2B a)
- grin2bb (glutamate ionotropic receptor NMDA type subunit 2B b)
- grm1b (glutamate metabotropic receptor 1b)
- grm4 (glutamate metabotropic receptor 4)
- hcn2b (hyperpolarization activated cyclic nucleotide gated potassium and sodium channel 2b)
- her15.1 (hairy and enhancer of split-related 15, tandem duplicate 1)
- her4.2 (hairy-related 4, tandem duplicate 2)
- hsd11b2 (hydroxysteroid 11-beta dehydrogenase 2)
- id1 (inhibitor of DNA binding 1, HLH protein)
- id4 (inhibitor of DNA binding 4)
- kcnk10a (potassium two pore domain channel subfamily K member 10a)
- lepr (leptin receptor)
- letm1 (leucine zipper and EF-hand containing transmembrane protein 1)
- lrrtm4l1 (leucine rich repeat transmembrane neuronal 4 like 1)
- mchr1a (melanin-concentrating hormone receptor 1a)
- mir219.1
- mir92b (microRNA 92b)
- mrap2a (melanocortin 2 receptor accessory protein 2a)
- mrap2b (melanocortin 2 receptor accessory protein 2b)
- mt2 (metallothionein 2)
- mtbl (metallothionein-B-like)
- mtnr1ba (melatonin receptor type 1Ba)
- mtnr1bb (melatonin receptor 1Bb)
- ncam1a (neural cell adhesion molecule 1a)
- ncam1b (neural cell adhesion molecule 1b)
- ncam2b (neural cell adhesion molecule 2b)
- nlgn3a (neuroligin 3a)
- nos1 (nitric oxide synthase 1 (neuronal))
- nptx2a (neuronal pentraxin 2a)
- nr1h3 (nuclear receptor subfamily 1, group H, member 3)
- opn5 (opsin 5)
- pcdh19 (protocadherin 19)
- pin1 (peptidylprolyl cis/trans isomerase, NIMA-interacting 1)
- pou3f3b (POU class 3 homeobox 3b)
- ppp1r1b (protein phosphatase 1, regulatory (inhibitor) subunit 1B)
- prkcab (protein kinase C, alpha, b)
- prkcbb (protein kinase C, beta b)
- prkcg (protein kinase C, gamma)
- prr12a (proline rich 12a)
- prune2 (prune homolog 2 with BCH domain)
- qrfpra (pyroglutamylated RFamide peptide receptor a)
- rbfox1 (RNA binding fox-1 homolog 1)
- roraa (RAR-related orphan receptor A, paralog a)
- rxfp3.3b (relaxin family peptide receptor 3.3b)
- sema6bb (sema domain, transmembrane domain (TM), and cytoplasmic domain, (semaphorin) 6Bb)
- septin8a (septin 8a)
- septin8b (septin 8b)
- setd5 (SET domain containing 5)
- slco1c1 (solute carrier organic anion transporter family, member 1C1)
- spred2b (sprouty related EVH1 domain containing 2b)
- xgb (x globin)
- zbtb18 (zinc finger and BTB domain containing 18)
